Organism: Mus musculus
Source: Gene Ontology annotations
Aspect: molecular function
Evidence codes: IEA electronic annotation; IMP mutant phenotype; TAS traceable author statement

Genes annotated directly (1):
- Dhrs7b (dehydrogenase/reductase 7B): enables, IMP PMID:22863804; TAS (part of ether lipid biosynthetic process; part of neutrophil differentiation; occurs in neutrophil; occurs in bone marrow) PMID:25565205; IEA

GO term: acylglycerone-phosphate reductase (NADP+) activity
Catalysis of the reaction: 1-hexadecanoyl-sn-glycero-3-phosphate + NADP+ = 1-hexadecanoylglycerone 3-phosphate + H+ + NADPH.
Identifier: GO:0000140
Synonyms: 1-acyldihydroxyacetone-phosphate reductase activity
Parent terms: is a oxidoreductase activity, acting on the CH-OH group of donors, NAD or NADP as acceptor
